# seminal vesicle

Organism: Homo sapiens
Source: Enrichr library Tissue Protein Expression from ProteomicsDB
Set type: proteins with high abundance in a cell line or tissue by mass spectrometry
Resource: https://www.proteomicsdb.org/

Genes (301):
ACHE, ACOX3, ADGRL2, AKAP14, AKAP7, AMOT, AMZ2, ANGPTL5, ANKRD26, ANKRD30A, ANKRD54, ANLN, ANO1, ANO10, ANO4, AP5S1, APOBEC3G, ART4, ATP1A2, ATP1A3, ATP8B3, ATP9A, ATR, BTBD8, BTBD9,
C10orf90, C1orf122, C1orf167, C1orf198, CA14, CALCOCO2, CAMTA1, CAPN6, CASKIN2, CAV2, CBL, CCDC83, CCNA2, CCNY, CD160, CD200, CDH4, CDK17, CEND1, CFAP53, CFHR3, CGNL1, CHGB, CHTOP, CLEC11A,
CLEC16A, CMTM7, CMYA5, CNTFR, CNTN3, COL16A1, COL21A1, COL28A1, COQ10B, COX20, CPAP, CPLX2, CPNE4, CPNE6, CPZ, CRISP1, CRISPLD2, CRPPA, CYP4F22, DCBLD2, DCC, DCHS2, DDX54, DIMT1, DNAH11,
DNAH3, DPP10, DYNC1I1, EBF4, EDNRA, EFHB, EMILIN3, ENPP3, ENPP6, ENTPD3, EPN2, EXO1, EYS, F3, FAM184A, FAM47C, FANCG, FASTKD2, FAT3, FBXL20, FBXO30, FRMPD1, FZD1, FZD7, GAP43,
GARRE1, GAS2L1, GATAD2A, GCG, GDA, GFRA3, GGT7, GP1BB, GPM6B, GPR101, GRID1, GRIP1, GRM6, GVINP1, HAS1, HEXIM1, HOXD8, HPCAL4, IDUA, IFNAR1, IGSF1, IL4I1, IMPDH1, INTS2, ITGB8,
ITPRIPL2, KCNJ9, KCNMB1, KCTD9, KIAA1210, KIAA1549, KLHL25, LAMB3, LAMC2, LAMC3, LGI1, LGI2, LHFPL2, LPAR1, LPAR3, LRRIQ3, LSAMP, LZTS1, MAP3K12, MAP6, MAP7, MED15, MLH3, MPPED2, MPZL2,
MRPL34, MTSS2, MUC6, MYO9A, MYORG, MYPOP, MYT1L, NAALADL2, NCAM2, NDRG4, NECAP1, NFIA, NFIC, NLGN3, NLRC4, NME9, NOC2L, NOS1, NOTCH1, NPY, NRAP, OSBPL2, OTC, OTOP1, P2RX1,
PAEP, PAGE4, PAK3, PARD3, PCDHB2, PCP4, PELI3, PGGHG, PHIP, PHLPP2, PHYHIPL, PKN3, PLA2G2A, PLAT, PLD5, PLIN1, PLIN2, PLPP1, PLXNB1, PMP2, POPDC1, PPP1R18, PPP1R9A, PRAG1, PRDM1,
PRIM2, PRSS2, PTGES, PTGS2, PTPRU, PTX4, PWP1, PXDC1, RAB11FIP2, RAB3C, RADX, RBM34, RIMS1, RLBP1, ROR2, RP9, RSBN1L, RTKN, RTN4RL1, S1PR2, SAFB2, SBSPON, SDC3, SEC14L6, SEMG2,
SENP2, SLAIN2, SLC14A1, SLC16A2, SLC20A2, SLC22A3, SLC25A48, SLC29A1, SLC2A4, SLC35B2, SLC37A4, SLC41A3, SLC8A1, SLCO2A1, SLFNL1, SMOC1, SNAP25, SOBP, SORCS2, SPEG, SPINK2, SSX5, STAC2, STARD8, STX1A,
SYN1, SYN2, SYNGR3, SYNPO, SYP, SYT1, TACC1, TAF4B, TDP2, TDRD7, TEAD1, TEAD3, TENT5D, TET2, TFAP4, TFCP2, TINAGL1, TMEM119, TMEM132C, TMEM231, TMEM35A, TMUB1, TRANK1, TRNP1, TSSK4,
TTC17, TTLL6, TXNRD3, UBAP1L, UBR3, VIP, VIPR2, VMA22, VN1R17P, VPS13D, VWA3A, WDR54, YAP1, ZBTB16, ZC2HC1A, ZC3H12B, ZC4H2, ZFR, ZFYVE26, ZNF251, ZNF283, ZNF540, ZNF607, ZNF726, ZSWIM9,
ZUP1
